# GNF-PF-5029

Organism: Homo sapiens
Source: DGIdb

Targets (7):
- NPSR1 (neuropeptide S receptor 1): DTC
- APOBEC3G (apolipoprotein B mRNA editing enzyme catalytic subunit 3G): DTC
- APOBEC3F (apolipoprotein B mRNA editing enzyme catalytic subunit 3F): DTC
- NFE2L2 (NFE2 like bZIP transcription factor 2): DTC
- BAZ2B (bromodomain adjacent to zinc finger domain 2B): DTC
- CYP1A2 (cytochrome P450 family 1 subfamily A member 2): DTC
- ALPG (alkaline phosphatase, germ cell): DTC
